Organism: Homo sapiens
Source: CellMarker 2.0
Tissue: Skin
Condition: Langerhans cell histiocytosis

Marker genes (2):
- CD14 (CD14 molecule): experiment (PMID 34132762)
- CD68 (CD68 molecule): experiment (PMID 34132762)

Cell type: Macrophage, Skin, Langerhans cell histiocytosis
Cell Ontology: CL:0000235
Papers: Transcriptomic landscape of circulating mononuclear phagocytes in Langerhans cell histiocytosis at the single-cell level. Blood 2021 (PMID 34132762)
